# KLF-SILAC-hMC

Organism: Homo sapiens
Source: Enrichr library Enrichr Users Contributed Lists 2020
Set type: gene lists contributed by users
Resource: https://maayanlab.cloud/Enrichr

Genes (144):
ACTN1 CHP1 KRT6B TUBA1C IMPDH2 PLEC MIER2 ZNF722 EIF3B NUCKS1 SYNM COL6A2 ZNF506 ERLIN2 DHRS4 ATP6V1H RAB13 SOD1 HAUS1 SERBP1 AGR3 CCT7 TAF5 PCBP2 P4HA1
TARDBP RPS27 SERPINA5 RHBDD2 SRP72 KHDRBS1 ZNF486 RPL13 CFL2 S100A9 RPL32 JCHAIN TXNDC5 PRPS1L1 PRPF3 GANAB ILF3 VCF1 ACTR1B PHYHD1 RAB2B GPR152 PGD GRHPR PGAM2
TNS1 SORBS1 PA2G4 SEC11A DHRS4L2 RBMS1 GRIP1 CHCHD2P9 ZNF679 EIF3H STOM SEC62 TPD52L2 NT5E PEX14 PACS1 ZNF735 RAC1 MARCKSL1 PICALM DHRS4L1 PLOD2 CDV3 EIF2B1 SLC25A22
PTDSS2 ZMPSTE24 RPL15 GM2A AP4B1 APEH LONP1 AP1B1 NONO MMGT1 CAND1 HMGN2 SBSN PHB2 CRYZ CORO1B PRKD2 HRNR TBCA PSMA1 CARNS1 G3BP2 FAF1 KLHL6 TXNRD1
KRT8 PDLIM4 LRRC45 KRT6C DSC1 CLTA MDH1 FN1 ZNF407 KLC1 EIF4H CHCHD2 EIF3G PTPN13 RAD50 ART4 SQSTM1 S100A13 HMGN1 TLN2 COTL1 ARF4 SCARB2 TUBA1A ALG9
B2M EHD1 CCT3 DHRS7 RAB8B MYO1E TYMP KRT6A RHOC BAX PML ITSN1 CCL7 MZB1 SH3BGRL3 HSDL2 CALD1 MATR3 ENG
